Organism: Candida tropicalis MYA-3404
Source: Gene Ontology annotations
Aspect: molecular function
Evidence codes: IEA electronic annotation

Genes annotated directly (1):
- POL30 (proliferating cell nuclear antigen): enables, IEA

GO term: DNA polymerase processivity factor activity
An enzyme regulator activity that increases the processivity of polymerization by DNA polymerase, by allowing the polymerase to move rapidly along DNA while remaining topologically bound to it.
Identifier: GO:0030337
Synonyms: processivity clamp
Parent terms: is a enzyme activator activity
